abnormal locomotor coordination
Mus musculus, Mouse Genome Informatics, Mammalian Phenotype annotations of single-gene genotypes

reduced ability of an animal to maintain skillful and effective interaction of movements while engaging in behavioral locomotor activity

Identifier: MP:0003312
Parent terms: is a abnormal locomotor behavior
Child terms with annotated genes: ataxia (295); abnormal gait (586); impaired swimming (96); impaired limb coordination (82); athetotic walking movements (6); weaving (8)
Further genes annotated only to more specific terms: 798

Genes whose perturbation gives this phenotype (40):
- Wnt1 (WNT family member 1): Wnt1<sw>/Wnt1<sw>
- Cacng2 (calcium channel, voltage-dependent, gamma subunit 2): Cacng2<tm1.1Mwa>/Cacng2<tm1.1Mwa> PMID:20529126
- Plp1 (proteolipid protein (myelin) 1): Plp1<tm1Kan>/Y PMID:9616125; Plp1<jp-rsh>/Y PMID:17394578
- En1 (engrailed 1): En1<tm1(Otx2)Wrst>/En1<+> PMID:10490025
- Mcoln3 (mucolipin 3): Mcoln3<Va>/Mcoln3<+>; Mcoln3<Va>/Mcoln3<Va>
- Mecp2 (methyl CpG binding protein 2): Mecp2<tm1.1Bird>/Y PMID:20633611
- Neurl1a (neuralized E3 ubiquitin protein ligase 1A): Neurl1a<tm1Ynj>/Neurl1a<tm1Ynj> PMID:11481456
- Thpr: Thpr/Thpr<+>
- Hcn2 (hyperpolarization-activated, cyclic nucleotide-gated K+ 2): Hcn2<ap>/Hcn2<ap> PMID:19150498
- Elp1 (elongator complex protein 1): Elp1<tm1.1Id>/Elp1<tm1.2Id> PMID:22922231
- Mpz (myelin protein zero): Mpz<tm1Msch>/Mpz<tm1Msch> PMID:1384988
- Sytl1 (synaptotagmin-like 1): Sytl1<tm1a(KOMP)Wtsi>/Sytl1<tm1a(KOMP)Wtsi> PMID:24652767
- Kif14 (kinesin family member 14): Kif14<lag>/Kif14<lag> PMID:23308235
- Uchl1 (ubiquitin carboxy-terminal hydrolase L1): Uchl1<gad-2J>/Uchl1<gad-2J>
- Kif1a (kinesin family member 1A): Kif1a<lgdg>/Kif1a<lgdg>
- Hspg2 (perlecan (heparan sulfate proteoglycan 2)): Hspg2<tm1Rdgr>/Hspg2<tm1Rdgr> PMID:17213231
- Rdh13 (retinol dehydrogenase 13 (all-trans and 9-cis)): Rdh13<tm1Lex>/Rdh13<tm1Lex>
- Shc1 (src homology 2 domain-containing transforming protein C1): Shc1<tm7Paw>/Shc1<tm7Paw> PMID:17626887; Shc1<tm3Paw>/Shc1<tm7Paw> PMID:17626887; Shc1<tm3Paw>/Shc1<tm4Paw> PMID:17626887
- fa (falter): fa/fa
- Slc9a1 (solute carrier family 9 (sodium/hydrogen exchanger), member 1): Slc9a1<swe>/Slc9a1<swe> PMID:9335342
- Ntn1 (netrin 1): Ntn1<Gt(ST629)Byg>/Ntn1<Gt(ST629)Byg> PMID:8978605
- Pdgfra (platelet derived growth factor receptor, alpha polypeptide): Pdgfra<tm6Sor>/Pdgfra<tm6Sor> PMID:11782318
- htr (hesitator): htr/htr PMID:3402356
- Plcb4 (phospholipase C, beta 4): Plcb4<tm1Dwu>/Plcb4<tm1Dwu> PMID:9861037
- Fign (fidgetin): Fign<fi>/Fign<fi>
- Nrg1 (neuregulin 1): Nrg1<tm1Gne>/Nrg1<tm1Gne> PMID:10762692
- Scyl1 (SCY1-like 1 (S. cerevisiae)): Scyl1<tm1.1Spel>/Scyl1<tm1.1Spel> PMID:23175812
- Edaradd (EDAR associated via death domain): Edaradd<cr>/Edaradd<cr> PMID:896803
- Itpr1 (inositol 1,4,5-trisphosphate receptor 1): Itpr1<opt>/Itpr1<opt> PMID:9302515
- Myo5a (myosin VA): Myo5a<d-n>/Myo5a<d-n> PMID:21508232
- Grid2 (glutamate receptor, ionotropic, delta 2): Grid2<ho-Nancy>/Grid2<ho-Nancy> PMID:11672610; Grid2<ho-4J>/Grid2<ho-4J> PMID:11672610; Grid2<ho-8J>/Grid2<ho-8J>; 1 more
- Thra (thyroid hormone receptor alpha): Thra<tm3Ven>/Thra<+> PMID:16131613
- Cacna1a (calcium channel, voltage-dependent, P/Q type, alpha 1A subunit): Cacna1a<rkr>/Cacna1a<rkr> PMID:11160387
- Epha4 (Eph receptor A4): Epha4<rb-2J>/Epha4<rb-2J> PMID:27373307
- Htt (huntingtin): Htt<tm6Mem>/Htt<tm8Mem> PMID:11709539
- Kcnn2 (potassium intermediate/small conductance calcium-activated channel, subfamily N, member 2): Kcnn2<bc>/Kcnn2<bc>; Kcnn2<bc-2J>/Kcnn2<bc-2J> PMID:6949984; Kcnn2<bc-3J>/Kcnn2<bc-3J> PMID:6949984; 1 more
- Inpp4a (inositol polyphosphate-4-phosphatase, type I): Inpp4a<tm1Tsak>/Inpp4a<tm1Tsak> PMID:20463662
- Pla2g6 (phospholipase A2, group VI): Pla2g6<tm1Turk>/Pla2g6<tm1Turk> PMID:18202189
- Trms: Trms/Trms<+>
- Cdc42ep4 (CDC42 effector protein 4): Cdc42ep4<tm1.1Ksh>/Cdc42ep4<tm1.1Ksh> PMID:26657011
